GO term: regulation of protein kinase activity
Species: Danio rerio
Database: Gene Ontology annotations
Description: Any process that modulates the frequency, rate or extent of protein kinase activity.
Identifier: GO:0045859
Parent terms: is a regulation of protein phosphorylation; is a regulation of kinase activity
Child terms with annotated genes: negative regulation of protein kinase activity (5); positive regulation of protein kinase activity (3); regulation of protein tyrosine kinase activity (3); regulation of protein serine/threonine kinase activity (2)
Aspect: biological process
Evidence codes: IDA direct assay; IGI genetic interaction; IMP mutant phenotype

Genes annotated directly (5):
- fyna (FYN proto-oncogene, Src family tyrosine kinase a): acts upstream of or within, IGI with ZFIN:ZDB-MRPHLNO-050128-3, ZFIN:ZDB-MRPHLNO-070304-3 PMID:17611617; IGI with ZFIN:ZDB-MRPHLNO-050128-3, ZFIN:ZDB-MRPHLNO-070304-3 PMID:18550893
- fynb (FYN proto-oncogene, Src family tyrosine kinase b): acts upstream of or within, IGI with ZFIN:ZDB-MRPHLNO-050128-3, ZFIN:ZDB-MRPHLNO-070304-3 PMID:17611617; IGI with ZFIN:ZDB-MRPHLNO-050128-3, ZFIN:ZDB-MRPHLNO-070304-3 PMID:18550893
- ptpra (protein tyrosine phosphatase receptor type A): acts upstream of or within, IDA PMID:12086467
- wnt11f2 (wnt 11, family member 2): acts upstream of or within, IMP PMID:17611617
- yes1 (YES proto-oncogene 1, Src family tyrosine kinase): acts upstream of or within, IGI with ZFIN:ZDB-MRPHLNO-050128-3, ZFIN:ZDB-MRPHLNO-070304-3 PMID:17611617; IGI with ZFIN:ZDB-MRPHLNO-050128-3, ZFIN:ZDB-MRPHLNO-070304-3 PMID:18550893

Further genes annotated to more specific terms (8):
- rtraf (RNA transcription, translation and transport factor)
- errfi1b (ERBB receptor feedback inhibitor 1b)
- mrnip (MRN complex interacting protein)
- aida (axin interactor, dorsalization associated)
- zfyve28 (zinc finger, FYVE domain containing 28)
- prrc1 (proline-rich coiled-coil 1)
- zgpat (zinc finger, CCCH-type with G patch domain)
- axin1 (axin 1)
